Disease: primary ciliary dyskinesia 39
Species: Mus musculus
Database: Alliance of Genome Resources disease annotations
Description: A primary ciliary dyskinesia characterized by ciliary kinetic defects in some patients, chronic sinopulmonary infections beginning soon after birth and laterality defects in about half of patients that has material basis in homozygous or compound heterozygous mutation in the LRRC56 gene on chromosome 11p15.5.
Identifier: DOID:0111854
Synonyms: CILD39; LRRC56-related condition; primary ciliary dyskinesia 39 with or without situs inversus
Parent terms: is a autosomal recessive disease; is a primary ciliary dyskinesia
Evidence codes: IEA electronic annotation; TAS traceable author statement

Associated genes (1):
- Lrrc56 (leucine rich repeat containing 56): implicated via orthology, IEA based on LRRC56 (Hsa) | implicated, TAS (Lrrc56<em1Cya>) PMID:41477643
